Compound: LP 20 hydrochloride
Species: Homo sapiens
Database: Probes & Drugs

Targets (5):
- ADRA1B (adrenoceptor alpha 1B): biochemical pActivity 6.81
- HTR1A (5-hydroxytryptamine receptor 1A): biochemical pActivity 6.32
- ADRA1D (adrenoceptor alpha 1D): biochemical pActivity 6.81
- ADRA1A (adrenoceptor alpha 1A): biochemical pActivity 6.81
- HTR7 (5-hydroxytryptamine receptor 7): biochemical pActivity 8.59; cellular pActivity 6.36
